Organism: Homo sapiens
Source: Enrichr library DisGeNET
Set type: genes associated with a disease
Resource: https://www.disgenet.org

Genes (61):
ABAT, ABCB1, ADH1B, ADIPOQ, ALDH2, ANKK1, AUTS2, BDNF, CCDC42, CLOCK, CNR1, COMT, CSNK1E, DRD1, DRD2, DRD3, DRD4, ELK3, ENO2, EPHB1, FAAH, FAS, FKBP5, GABRA2, GABRB2,
GABRB3, GLRA1, GRIN2A, GRM3, HNRNPH1, HNRNPH2, HTR1B, HTR2A, HTR3A, HTR3B, LEP, LMO3, MAOA, MC2R, MPDZ, NCAM1, NGF, NPY1R, NR3C2, NTS, NTSR1, OPRD1, OPRK1, OPRM1, OR2AG1,
PDYN, PENK, PER3, POMC, RETN, SLC6A2, SLC6A3, SLC6A4, TPH1, TPH2, ZNF804A

Gene set: Heroin Dependence
